Organism: Homo sapiens
Source: Enrichr library Enrichr Users Contributed Lists 2020
Set type: gene lists contributed by users
Resource: https://maayanlab.cloud/Enrichr

Genes (561):
MORN3, SELENBP1, MAPK12, PHF21A, TMEM256, CREBZF, ZBTB11, SRP14, GOLT1B, NECAP1, MYO1B, RPL3, CPT1C, TRMT10B, SNHG3, RIMKLB, ROBO1, ZNF449, CENPE, PTPRK, GDAP2, PHF21B, SPICE1, SNHG8, HIP1,
PIK3R4, DONSON, RPL23, RAB26, NDUFA2, TSHZ2, BLVRA, ATXN3, IFT27, PTTG2, MTURN, NIPSNAP1, FNBP4, SH3BGRL, F11R, RPL8, FBL, RPL7, PAN2, DNAJC7, MYLIP, EZH1, CNBP, SDCBP, WDR90,
SOD1, EPB41L3, AGAP3, RPS25, GPC2, ADAMTS1, ADD3, KLF9, CREB5, PFKP, KDELR3, RPS20, COA6, ZBTB5, VEZT, COPS5, DNAH14, SACM1L, KIF7, PTMA, TRIO, SPG21, SMC6, FKBP10, HSP90AB3P,
WIPF3, RAB3B, EEF1A1, VRK1, IAH1, RBMX2, RACK1, BAG6, MALAT1, INSIG1, DNAJB1, FAM13A, EBNA1BP2, SNHG15, SDK2, SCHIP1, RPS15A, CCDC80, PPP1R14C, NDC80, FOXD2, KIF15, CMBL, DDX39B, CRAT,
ANKRD10, ZNF260, HMGCS1, ATP11C, RUFY3, RPSA, COXFA4, WRAP73, RPL39L, STK39, COPS2, MSH5, RPS17, CKB, BICD1, SCD, TET1, RDX, RERE, R3HDM2, SVBP, FDFT1, HACE1, NBL1, TAF1L,
ABCF1, MICOS10-NBL1, UBL7, HSP90AA1, SCFD1, COL27A1, HNRNPA1, MAD2L1, FIGN, UBE2C, COX5B, RPL6, RHOB, HMGB2, PSMB4, ZBTB37, DHRS3, EPB41L1, LHX2, RRAGD, STAT2, LRRC42, ARGLU1, RCCD1, MRPL21,
LRRC37A2, APOBEC3D, HOXC10, CNOT1, RNF44, CMAS, LRRTM2, RPSA2, DVL1P1, RPL36A, RABGAP1L, FANCI, HSPB1, LRRC37A3, DENND4B, STAG2, SMAD9, NACA, HES7, HSP90AA4P, CAMK2D, FBXO5, MATR3, TNKS, RPL26,
SLITRK5, RBM20, FNDC4, XPR1, EIF3L, GYPC, PRRC2A, RPL24, RPS10, RFC4, APRT, CENPM, ZNF704, HNRNPDL, CD46, BMP7, NRM, SAT1, YTHDC1, BRCC3, GPRIN3, METTL5, RPL11, VASH1, HNRNPA1L2,
CLK2, BEX1, GXYLT2, BTN2A3P, VANGL2, TSPAN7, PARP2, PIK3C3, RBM6, RBL1, VIM, MAGED2, EIF4A1, MED23, PBX1, TRABD, PSD3, ZMYM1, USP25, VDAC2, PPM1N, F12, PPP1R15A, BTG1, NUTF2,
RPL32, LYPLAL1, HSD17B14, SNHG6, GNL3, VPS72, TMEM8B, ATXN2L, MOXD1, NR4A2, TRIM16L, PFKFB3, KIDINS220, NUDT12, PYGO1, GNAS, NUDCD2, TRIM16, MEIS1, LRCH2, PTTG3P, PAXBP1, RPS7, NSMCE2, TERF1,
UIMC1, UQCRB, FHOD1, RPL35A, IGFBP5, ST7L, TRIP6, ZNF496, IMPDH2, HOXC8, ERLIN1, RPS8, RPL37A, U2AF1L4, AGTPBP1, HOXB9, ADAMTS13, SBNO2, PCYOX1L, SF3B6, HSP90AB1, HEBP2, NADK2, CCNG1, SEC24A,
POFUT2, CTDSPL, SAT2, PSMA7, TCEAL9, NGDN, PECR, RPL18, RNF213, NOP58, TNIK, S100A10, ACO2, CDR2, DHRS1, SERF2, DIDO1, NBEAL1, RPS21, CKS2, POLR2B, HSD17B11, SHPRH, NKIRAS1, PFDN5,
NXN, HOXA1, COPS7A, PRDM16, HERC4, RAD51B, GAS5, FSTL1, EEF1A1P5, NFKBIB, PRKAB2, DCTN1, MTA3, ATG4C, RAB11FIP2, PCIF1, RPL21, PFN2, ZNF692, GABBR1, DVL1, CRTAP, PSMC6, APOBEC3G, PTPN2,
CNTROB, MBIP, MYB, CELF2, TAF1, KNTC1, RFNG, OGT, PXDN, EIF3E, EFNB3, LRP4, ACYP1, KCTD15, RPL7A, NUP85, MMS19, TMEM59, APOBEC3F, ZFP36L1, BTN2A2, DUSP12, CCT4, PPP1R13L, HSPE1,
SPRYD7, SMC4, NDUFS4, RPS4X, NID1, SREBF2, EIF3H, TLN1, KMT2E, RPS13, BTN2A1, HOMER2, BLOC1S2, MDM4, NPRL3, PRSS12, HMBOX1, GAL, TCEAL1, PTTG1, DENND1A, SEC24C, TTC39A, CLK1, LIN7A,
OTUD1, ARHGAP32, CEP350, KLF6, ADGRL2, MYH10, LITAF, RAF1, PTBP2, BEX2, TUSC3, NDUFS2, FANCE, ATP1B2, RPL10A, NPC1, APOBEC3B, TMT1A, PDCD5, MIR16-2, PML, LRRC37A, MSMO1, AKR1A1, QPRT,
FOCAD, RPL37, WEE1, RPS16, ZNF706, KHDRBS3, SPATA1, TRMT11, TCERG1, BTD, STK26, ST13P4, GPSM2, LPCAT4, KIF22, SULF1, BAG1, TMEM74B, CCND2, DNPH1, PRDX5, ABHD14B, USP16, SLC29A2, TMEM38A,
BAIAP2L1, GPRC5A, CACNB4, NBAS, RPL38, TUBGCP6, RPL37AP8, NRP1, RAD21, ANKRD13D, EIF4A2, HNRNPD, SMAD3, KPNA1, PPA1, RPL22, ST13, SNRPA1, UBC, BOLA3, AVPI1, METTL18, RPS5, PHF19, PBK,
BMP4, WDR76, PMS1, MBD2, MYO1C, FRA10AC1, FBLN1, NAA25, WDR41, CBX3, SQLE, ALDH2, RPL9, FRAS1, APOBEC3H, ELK4, INSM1, KCNMB4, RPS12, SLC25A36, PRMT9, CDCA7, MGAT3, LPAR3, RBMS3,
ZFAND1, ETFA, SNAPC3, TBL1XR1, MYO6, PSMG2, RPS18, WHRN, FOXB1, MPP3, HNRNPA1L3, SETDB1, SNCA, SERGEF, SMARCA1, DPM3, PRP4K, F2R, STAT6, VCAN, UROD, SRFBP1, RPS23, ACSL1, ERGIC2,
ST13P5, RGS10, LRRC37B, PRKCA, CHN1, PDLIM1, IP6K2, WASF3, TIMM9, TTC3, RPL31, PFDN2, LRP1, PIM3, HSDL2, ACSS3, GALNT12, MALSU1, RIPK2, HNRNPH1, TUBGCP3, FOS, SIAE, HSPA1B, ANAPC10,
BASP1, SCRN1, PRPF39, FBXO17, PTPRU, CRIM1, CDK9, GOLGA2, UBXN1, FBXL5, CHMP5, TSC22D3, RPL26L1, RNF150, CHORDC1, MAMLD1, FBN2, SSB, USP46, DDR1, LAMA4, COL6A1, GRIP2, TNFRSF1A, ADAMTS2,
PIM1, RGL2, TANC2, BID, PARM1, SEC31A, FAM193B, ALG6, HOTAIRM1, TYRO3, LPIN1

Gene list: NMD connected genes
